TRIM34 (Homo sapiens): relations recorded in curated interaction databases

TRIM34 interacts with BIRC2 (IntAct/BioGRID) [PMID 22493164]; DAXX (BioGRID) [PMID 32545337]; HNF4A (BIND) [PMID 14988562]; MKRN3 (IntAct/BioGRID) [PMID 22493164]; MNAT1 (IntAct/BioGRID) [PMID 22493164]; PRKN (BioGRID) [PMID 35256949]; RIPK3 (BioGRID) [PMID 35065966]; TRIM5 (IntAct/BioGRID) [PMID 16828831, 22493164, 33961781]; TRIM6 (BioGRID) [PMID 33961781]; TRIM6-TRIM34 (BioGRID) [PMID 33961781]; UBE2D2 (BioGRID) [PMID 35065966]; UBE2K (BioGRID) [PMID 19549727]; UBE2N (BioGRID) [PMID 35065966]; UBE2U (IntAct/BioGRID) [PMID 19690564]; USP2 (BioGRID) [PMID 23105109]; ZBP1 (BioGRID) [PMID 35065966]; ZWINT (BioGRID) [PMID 33961781].